Regulator (lncRNA or gene): miR-497 (microRNA 497)
Species: Homo sapiens
Database: LncTarD

Negatively regulated targets (1):
- HOTTIP (HOXA distal transcript antisense RNA): Pancreatic ductal adenocarcinoma, sponge, cell growth(-);cell invasion(-); PMID 32120024
